Organism: Homo sapiens
Source: ChEA3 tissue library, colon
Content: genes co-expressed with the factor in samples of this tissue

Co-expressed genes (300):
STAP1, IL16, SASH3, WIPF1, FCRL3, CD53, POU2F2, SLAMF6, CD37, CD79B, RASSF5, P2RY8, JAK3, TMC8, IRAG2, PTPN6, ARHGDIB, CD2, CD180, INPP5D, ITGAL, BTK, IKZF1, ARHGAP25, CD19,
SEPTIN1, CD48, SP110, EVL, PARVG, SNX20, LIMD2, ACAP1, CD28, TIGIT, FCRLA, SLA, PRKCB, HCLS1, ARHGAP30, CD96, CD22, CD3D, RCSD1, SPOCK2, MS4A1, PCED1B, TRAF3IP3, FCMR, WAS,
APBB1IP, HLA-DOB, LSP1, ARHGAP9, CD40LG, PTPRC, FCRL1, DOCK2, DOK3, MYO1G, FYB1, BANK1, CD6, CLEC2D, GMFG, IL21R, LAPTM5, RAC2, FERMT3, CARD11, ITGB7, AKNA, LPXN, LTB, PAX5,
TRAC, LCK, P2RX5, RASAL3, VAV1, HVCN1, GPSM3, LY86, CD27, CXCR5, EVI2A, IL2RB, BIN2, FCER2, CORO1A, DOCK8, SEMA4D, CPNE5, THEMIS2, LCP1, BLK, SUSD3, DEF6, FAM78A, TRBC2,
GIMAP4, LAT, GAPT, EVI2B, PIK3CD, TBC1D10C, ABCD2, LAT2, MAP4K1, PTPRCAP, CYTH4, NCF4, DOK2, CD5, PSTPIP1, AIM2, MSL3, RASGRP2, STAT5A, ALOX5, ITGB2, SMAP2, KCNAB2, GRAP2, ARHGAP45,
TRBC1, CLEC17A, NLRC3, LYL1, BTLA, TRAT1, GIMAP7, ARMH1, FCRL2, ADCY7, HSH2D, FMNL1, TRBV6-6, RGS14, TIPE2, NCF1C, ADGRG5, CD72, RHOH, NLRP1, LINGO3, ARHGEF1, SPI1, GMIP, PLCB2,
NCKAP1L, IGHD, SELPLG, SLAMF1, GIMAP2, IPCEF1, CD52, RP11-75L1.2, FGD3, LST1, DAPP1, TRAV12-2, ARHGEF6, CLEC2B, GPR65, TESPA1, TRBV18, RGS19, C16orf54, CD247, TRBV19, CYBB, CR1, PTK2B, CLECL1,
SIPA1, RNF166, CCR7, MOB3A, CERKL, PNOC, NCF1B, BTN3A1, RIPOR2, TNFRSF13C, TRBV10-3, SEPTIN6, SELL, CELF2, UCP2, PIK3R5, TFEB, PTPN7, TRAV21, TRBV6-1, LILRB1, IKZF3, TRBV7-9, ALOX5AP, ETS1,
PLD4, CARMIL2, RASGRP1, STAT2, NLRC5, ARHGAP4, GNG2, GPR18, TRAV8-1, THEMIS, PDCD1, YPEL3, NRROS, HCK, IFI16, ICAM3, TRAV14DV4, CALHM6, ADORA2A, CYTIP, NCF1, S1PR4, DTX1, TRBV5-1, RUNX3,
CYLD, FES, CSK, TRDC, CRIP3, STAT4, CSTA, ZNF831, BTG1P1, CYFIP2, TRAV12-1, CCR6, FUT7, TCL1A, CD7, IRF9, CD300A, TRBV6-5, SH2B2, CARD8, CDC42SE1, FGR, CD1D, ZNF671, ARAP1,
GBP2, TRAV8-4, IL17RA, PPM1M, CD3E, VAMP1, TRAV9-2, ARRB2, BTN3A3, PIK3AP1, SH2D3C, C11orf21, TRBV4-1, FGD2, ISG20, SIRPB2, TRGV9, LRRC25, CCR2, TYMP, C19orf38, KLRB1, ST8SIA4, PIK3IP1, RP11-1094M14.8,
RP11-564A8.8, UNC13D, ANXA2R, TMEM71, RASSF2, VSIR, CBFA2T3, TMC6, IFNAR2, TAGAP, CSF2RB, HLA-E, IFITM2, LILRA4, HLA-DMB, GPR171, PVRIG, STK10, CD8A, CLEC4A, AGAP2, IL10RA, CXorf65, GAB3, HRH2

Transcription factor: SP140 (SP140 nuclear body protein)
